Organism: Homo sapiens
Source: Harmonizome dataset JASPAR Predicted Human Transcription Factor Targets 2025
Set type: transcription factor
Association: target gene-transcription factor associations predicted using known transcription factor binding site motifs
Measurement: association by computational motif search

Genes (2500):
H4C15, H3C7, CLEC1B, TCEAL6, CP, ADH7, TMEM225B, OPN1MW3, NPVF, NMUR2, MRNIP, SCN3A, BUB1B-PAK6, ZBTB10, PTP4A1, SPATA17, BPNT1, SH3BGRL, VPS53, TLR1, COPS2, ZIM3, DSPP, ATXN1L, CSF2RA,
CDH19, BCHE, DUT, SULT1C4, PCDHA2, OR5M1, VAPB, ACSL5, HVCN1, RGS1, MAN2A2, SSR3, ZNF705A, GDI2, CDC73, USP30, KRTAP11-1, TRIM64, OR5V1, TAS2R19, PDE4D, H2BC4, PIK3CA, PLRG1, EYS,
IDS, SPNS1, SDR42E2, LPAR4, NUDT19, RGS21, NCKAP5, DEFB132, TOX4, SYNPO2, PCDHGA5, UFL1, CSN1S1, ZC2HC1B, ATIC, PDE8B, HEPACAM2, GALP, ACVR1B, TTC21B, CSNK2A2IP, PMEL, SERPINA9, OCLN, KIAA0408,
SERPINE3, IL3RA, POU5F1B, OR4P4, DECR1, OR4B1, OR4F29, OR4F21, OR4F16, CUL1, ZNF217, BMPER, NUDT13, ASB4, PTPMT1, SH3RF2, ZNF532, GFRAL, NMI, GRXCR2, IFNA7, IFNA16, SLC16A4, RPP30, CASD1,
STARD5, FDCSP, ANGPTL1, DEFA4, JPT1, RNASE7, PNKD, IFNA21, GNAT3, NDNF, EPHB1, ATP13A5, MAGOHB, CTSV, ZNF674, VEPH1, FABP4, SUPT20HL2, SLC17A4, HEATR1, OR4A47, GSTO1, ASAH2, PAX5, CYP7A1,
IFNA10, PLCD4, FGG, CD99, CTNNB1, ECM2, NOX3, SMIM9, SH3BGRL2, STEAP2, KRTAP5-11, TVP23C-CDRT4, DHRS7, PSMD1, PTRH2, MPZ, ARL6IP5, TANK, METAP2, CFAP300, AIFM2, TRMT9B, BRPF3, OR4K14, EPN2,
OR2L13, HEATR9, GLMN, ZNF577, REPIN1, FMC1-LUC7L2, ATP5PB, RTP1, PBLD, SUGCT, RORA, KLRC4, GABRR3, RAD52, CBLN2, CALM1, TRIM59, FGFBP2, KANK1, KRTAP19-1, CLDN10, TRUB1, TRIM51G, SERPINB10, NUTM2G,
S100PBP, NAGK, TLR6, H2AC11, IFIT1B, OOSP1, HRNR, SNX8, FPGT-TNNI3K, MS4A12, FGB, ACP3, ANXA10, OR12D1, OR8K5, VSNL1, SEPTIN7, MRAS, ST18, KRTAP9-4, CCR5AS, H3-3A, LRP12, ANKRD55, FHIP2B,
SLC39A13-AS1, TAX1BP1, TRIM23, NT5C1B-RDH14, REG4, KLF6, CEP15, COMMD3-BMI1, MYCT1, ABCB1, LINC02762, SYCP2L, SPDYE8, IFI16, CPNE1, FOLR3, ARRDC2, KRTAP5-7, GPRC6A, MBL2, LRRK2, FETUB, KLF17, SLC38A3, PRRT1,
STX19, KRTAP9-6, RASL12, GLYATL3, CCDC190, NIPSNAP3A, DUSP11, OR10J5, TBP, ADAMTS13, MAPRE2, EEF1B2, NDUFS1, CNOT2, TTC23L, SMARCA2, PCDHB9, ABI3BP, TSHB, REEP3, OPN3, TMEM207, PRIMPOL, CLEC2A, ANGPTL7,
CFLAR, DORIP1, CRIPTO3, STX7, ICE1, OR10A7, PABIR3, UGT2B7, ATAD2, KRTAP2-3, GATB, SPX, VTA1, ABHD12B, PEX5, SLC16A9, SPON1, CLEC4G, TENT2, CT83, KRTAP3-3, TTF2, ADA2, CHAC2, TOR1AIP1,
TAS2R40, PNISR, SLAMF7, PRKG2, EVI5, SLC9C1, PARP9, KANSL1, MSTN, ANTXR2, OR4D11, RGS18, SLCO1C1, KCNRG, FILIP1, AGXT, CENPVL1, ZNF488, TJAP1, MRPL37, NCBP1, TSTD2, OR5AK2, MAGED1, TMEM41B,
TMEM260, ABCB11, FABP9, GLYAT, FAM156A, CDKAL1, GFI1B, BAAT, SPRR2E, ACOD1, RFESD, TMEM94, CCL23, ICOS, TIFA, EED, DTHD1, DGKB, ARMCX5-GPRASP2, ST6GALNAC3, SLCO1B1, SLC11A1, MMP12, DSCAM, ACACB,
ASF1A, KDM5D, PLPP6, ABLIM3, AMY2B, TTC5, GNAO1, OR5D14, RIPOR2, RBMXL2, OR11H7, RNASE3, KLHL4, HLA-B, KCTD3, PRPS1L1, RDM1, CCDC149, GRM3, CCDC43, GSTA2, CUBN, TAS2R16, OVCH2, TDRD3,
GPATCH2, UGT2A1, CNGB3, EIPR1, KCNK16, OPRM1, EPCIP, SLITRK5, DNAH6, TRIQK, PIKFYVE, LMO3, CYP4A22, ZNF3, COL28A1, OR2F2, PCDHGA10, GJA9, CKMT1A, CKMT1B, LY6S-AS1, TAS2R20, SRD5A3, LACTB2, HYLS1,
NHLH2, SLC25A46, AMY1C, TPD52L3, ACSM6, PPP1R16B, KRTAP9-8, BMX, ZNF564, FBN2, CD200R1, TNFAIP1, IFT20, STAT1, OR13C4, OR4N4, OR4N4C, TUBB6, STOML3, HOXB8, EIF3B, GLOD5, GUCY2F, SERPINI2, CCDC82,
JRKL, MS4A3, TLCD5, SCGB1A1, ZNG1E, KRTAP20-2, RRH, OGFOD2, PSKH2, KCTD18, GPR63, FAM162A, FCRL1, OR2G6, BTN3A3, ZNF283, GALNT5, LTV1, EVI2A, FNDC3B, ZNF484, HADH, LACC1, MAN1C1, TAAR6,
OR8U1, KRTAP13-1, GALNT3, HLA-DOA, OR5A2, MAB21L1, OR1A1, OR5AR1, CEACAM21, PITRM1, TIGAR, OR8H2, SCN1A, KLRC4-KLRK1, ALG1L2, GJB3, MSMO1, PYDC1, ERI3, ITM2C, OR2M3, OR4A15, CPAMD8, FAM177B, SNX12,
EID1, NPIPB11, SPRR4, DNPEP, EXOSC9, MUSK, MARVELD2, ARHGEF6, SUMO4, WASHC4, MAGED2, OR5T3, ADD3, EBLN1, SPINT2, CD3E, SSX2B, POLR1B, MED25, AKR1C1, ERC1, RUBCN, LAMA2, PTGER2, HEXB,
CRADD, CRYAB, RHOJ, FGF12, PFN2, METTL17, EXOC1, TMC1, SMIM19, MAP1LC3C, SPDYA, FMO4, TRDN, UBAP1L, ANKS4B, PRMT6, MARCKS, LUM, SOCS2, MMS22L, USP20, C1QTNF7, MCMBP, SEC23IP, CERK,
RBM19, TM9SF4, NR1I3, TP53BP1, REEP2, RAB34, PPP4R4, IRGM, ARHGEF10, CLDN18, KRTAP19-4, SPRY3, INTS2, CXCL5, OR2A7, NXPE1, EPG5, ZSWIM4, LILRB1, TET2, BICC1, TPO, UBL7, HSFX3, PRSS58,
PCNA, PI4K2A, ZNF397, INSIG1, OR1L8, CATSPERB, TMEM258, FEN1, KLRK1, ANKRD44, CDK1, FRMD6, RTN4IP1, HECTD2, EXOSC2, RGL4, PAICS, CA3, CALCR, SLC22A1, THEM5, GPR65, JARID2, NCAPG, F9,
DEF8, RPL27, THBS1, MTFMT, IL17F, DDR1, CXXC4, GULP1, FAM174B, SULF2, OR8J1, FLAD1, GIMAP6, PPP3CA, COLEC12, PNPLA7, IFIT2, CDX4, SLC71A1, ITLN1, PHC3, MRPL10, LRRC46, VN1R1, INMT,
ENPP5, GBA3, CCT2, BPIFB1, DNASE2B, GNRH2, STYK1, TFAP4, CD36, PDS5B, RADX, TINAG, LSAMP, ZPBP, COBLL1, BHMT2, KIT, IL9R, RND3, MYPN, OR8H3, ACVR2A, KBTBD3, LGMN, THYN1,
ACAD8, OCRL, ACMSD, TXLNB, LARP7, FYB2, KLHL41, SPANXN3, DTNA, PDE6C, HMGCR, TRIP4, PCLAF, DUS4L, TGFB2, DNAJB11, WASF2, IMPG1, MMP8, CASP9, SCYGR2, COL17A1, RLN2, HEATR6, IFNG,
RAI14, STK24, OR4K13, CLVS1, SIAH1, SELE, UGT3A1, IKZF3, CLNS1A, ZNF852, SELENOV, SULT1E1, MIS18BP1, GPR82, HERC2, CCDC127, KRABD4, OR2T6, NOX4, A2M, AASDHPPT, SNCAIP, PHF8, VRK1, SPDYE18,
SEL1L, FAM47E-STBD1, SGK3, OR5W2, TM4SF1, DRC8, ZNF233, IGSF23, NPNT, TMEM50A, BLOC1S4, RSRP1, HINFP, FKBP1C, GZMA, WBP2, PFKM, S100A9, MED23, ENPP3, RAB9A, KRT1, KIF20B, ZNF670, CUTC,
RHBDD1, TSPAN6, PCDHA9, MPP4, MCUB, CCNB1IP1, CMTM3, OR4F17, TAF13, CHGA, CDH11, TSLP, MAP4K2, POLR3G, FMO1, RALGAPA1, OR4N2, TAFA2, POC5, TMPRSS11A, CAMK1G, OR7E24, SLC13A1, GPR137B, OR1J4,
PCDHGB2, PCDHGB7, MAGEH1, OR5AN1, DNAAF3, IFNA1, TMT1A, GSTCD, EIF4EBP3, CTSC, DNAJC15, NMS, ERCC8, NDUFAF2, HADHB, MPV17, NDUFS3, CYSLTR2, BRDT, STMN2, FSHB, ADGRF1, MMP26, TPD52L1, ZSWIM8,
CD53, ZNF483, CCDC86, WBP2NL, ANKRD12, PTHLH, CFAP47, GIMAP1, GIMAP1-GIMAP5, DCTN6, TRIM26, NDRG1, NBDY, OR52K1, FYCO1, CTR9, OR1R1, A4GNT, ALPK1, DEFB125, AHSA1, USP7, TARBP2, RNF43, MAP3K19,
TRPC5OS, USO1, OR5H2, CDC42SE2, GNE, GLRX5, ETV1, CD83, GPR146, PLN, LANCL3, NUP107, POLR2K, OR2L3, GUCA1ANB-GUCA1A, WASH8P, NUDT11, LRRC4C, PLXDC2, ERCC4, ANGPT2, NUMB, C2CD4A, OR8U3, GTF2H1,
SLC19A1, HPS5, REXO2, CASP1, PCDHB10, SLC9B2, GID4, ATPAF2, FAM234B, EIF2D, LIX1, AGR2, KCNE2, CYP3A7-CYP3A51P, MYOM1, CD2, RPS3, KRTAP9-7, TTC36, PRICKLE1, PNRC1, TRIM54, LIFR, MICB, OR10AG1,
SUCO, MMP7, DEFB114, STAU2, MBTPS2, AGTR2, HOXC12, RAB29, CUL4A, DMRTA1, TRIM22, TMPRSS11D, FAM124A, HMGN5, OTULINL, CD163, LDHA, ACTBL2, ANAPC16, HINT3, GCG, RNASE2, FASTKD4, ERGIC2, OR11G2,
PGAP1, TOR3A, GTF2I, OR5K4, RTP5, TAS1R1, OR51A4, SPAG8, GPHN, DNAJB6, NCK2, MRPL30, SSU72L5, PKHD1, CD69, FMN1, HLA-DOB, OMD, RRP12, PGAM4, TCP11X2, CAPNS2, CRIPT, CYP2E1, PIK3C2G,
IL24, RCE1, SEMA3C, PCDHGA12, BROX, BRS3, NSRP1, PRDM1, TAFA1, LOC105378220, TMIGD3, FAM114A2, MFAP3, DDX59-AS1, MMAA, VSIG4, PHF20L1, NARS2, SERPINA6, SEPSECS, CCR3, EFHC1, PAQR8, OR56A5, IGSF1,
IMMP2L, NMBR, ITGB4, SLITRK6, GBP6, RSPH14, NBPF19, ZNF737, TCIM, SP140, PYDC5, ADAM18, ASB14, SLC39A10, ST3GAL3, PCDHA10, UGT2B28, SLFN12, TOGARAM2, SLC17A8, RSRC1, SMIM36, UST, KCNK10, KRTAP5-2,
MYT1L, NCAN, CCNT2, HTR3E, BET1, SLC1A4, CCDC125, UQCRHL, MAGEA9, ASB9, TTBK1, KCNJ1, CLEC4E, TSACC, PHOX2B, OR2T33, ITGBL1, VAMP4, ZNF410, KIF5A, CNOT6, XIAP, RBPJL, SETD9, DBF4,
FAM13B, WDR11, OR2L5, ZMYND11, SOS1, MIER3, RAD23B, SLC22A9, MRPL47, NDUFB5, TLL1, HCRT, ABCA9, MUC15, TMLHE, TSPAN19, LRRIQ1, NUDCD1, OR6K3, RTL3, KCMF1, KRTAP2-2, RAPGEF4, RAB6D, SUFU,
NPIPB7, CABS1, FASTKD3, HIGD1B, TNIP3, PLEKHG1, SLF1, LCN15, PCDHB11, FUT8, SPEF1, THBS2, BCAS2, SCGB1C2, KIR2DS2, GPR45, HTN3, NRP2, DYTN, ELAC1, GZF1, MNDA, KRT20, H2BW2, OR5B3,
TRAPPC3L, EMB, OR52E2, AQP3, DMTF1, LSM6, BAX, ZNF560, FIS1, DNAJC24, DCDC1, ASNS, ALG10B, AMELX, ATP7A, PGK1, ASB17, ABCA10, TMOD1, KDM4D, CWC15, PSMB6, ROBO2, MEF2C, TLR7,
LAMB4, ARHGEF7, BNIP1, TRIM51, KRTAP10-7, H2AC20, ZNF883, AGO3, LTBP1, CYP8B1, NREP, SULF1, PDSS2, MED12L, DCSTAMP, INF2, ATL1, CTSS, SCLT1, LEPROTL1, GPR55, SLC39A6, SERPINB5, MKRN3, OSTC,
ABCG2, TGM1, ARHGAP11A-SCG5, COASY, CAPN7, NDUFA5, A1CF, SCYGR3, LY6E, SLC1A7, ACOX3, LDLRAD4, LYPD5, RNF150, PSMD14, GJA1, STRIT1, SERPINA2, LARP1B, S1PR1, GARIN6, SPICP3, N4BP2, HAO1, TBC1D17,
SYTL5, AKR1C4, NDFIP2, SNAI2, EIF1AY, LHX9, CASC3, LYPLAL1, EPHA3, PPIAL4A, PPIAL4C, GALK2, EXO5, ZFP69B, CFH, IL17D, IFTAP, FBXO45, BRIP1, GPR87, PCDHA8, CAPNS1, HOXD11, IQCN, NPIPB12,
LDLR, C1QTNF9B, OR1D2, CEACAM6, POLR3E, SLC35G1, PPP1R3A, MED20, DIRAS3, SRGAP1, OR2T7, ARF6, CCDC148, MAT2B, CRNN, OR6C70, FXR1, SRY, OR7G1, ATP6V1G1, C4BPA, IGBP1, MINDY1, PRUNE1, CYYR1,
IFNW1, SIAH3, SNAPC1, COPS3, NGLY1, TRAM1L1, ASB18, DNAH8, ZNF610, NDUFS4, OR10G8, CLCN3, FCRL4, CCDC18, HIGD2A, ARL13A, LRRC37A3, TTK, PNLIPRP3, CDPF1, C1D, ARRDC4, TFAP2D, ADRM1, PDE7B,
KIAA0040, GCC2, DNALI1, MAGEA8, RNF141, SLC35A3, TMEM165, HELLS, WWTR1, HDAC8, METTL21C, MRPL13, SART1, SOX6, MYH15, HSF2, NPIPB3, NPIPB4, OR6C3, ACOT2, NKTR, PPY, MAP1B, GLYATL1, IFNA4,
IGFLR1, IFNA17, DPEP2, ENAM, SIL1, DNAJC12, CD300LD, TSPAN7, ADAM20, SMPDL3A, KLF8, KRTAP19-5, MOGAT3, NBPF12, OR4C13, CR2, SMR3B, LAIR2, FNDC3A, OR1L6, ABCC2, CRB1, ALDH1L2, RASSF8, CD84,
CCZ1B, GIMAP2, FRY, ECT2L, WTAP, MIGA1, WAS, SLC2A3, RRM2, PTPN22, TRIM24, ANKRD22, KCNJ13, MRPL4, PSMB1, COMMD10, OCM2, NUDT15, ZNF550, SPINK13, RPA4, CDC50A, NMRAL1, XPOT, CEP120,
RNLS, NPRL3, COMMD3, PSMA7, SNURF, ZNF213, DAO, CROCC, CHIA, CFAP119, BBS10, LUZP4, TAL2, BMP5, RAB33B, OR5D3, LCOR, SLC10A4, TMEM39B, GLTPD2, GLB1L3, TCEANC2, BIK, OR10H4, GC,
TCHHL1, LHFPL5, ABCA8, RICTOR, SUZ12, TMEM98, MAML3, ZNF518A, MTF2, YIPF4, MC3R, GPM6A, RHBDL2, KIAA0232, OPALIN, ZNF451, IL16, OR5M11, BAZ2A, MSR1, PRKAR2B, CLRN1, KLK14, CARD6, ADPRH,
H3-5, FNDC9, RFX3, COPRS, RSAD2, TRIM44, CHTOP, PLIN2, SPRR1B, ARL14EP, PLAC8, GJE1, DEFB1, VCX3B, MBIP, ZSCAN5A, APOL5, RPE65, AARS2, SERTAD4, DEFB115, OR12D2, STAB2, BSCL2, AP1AR,
LRRTM4, DAPP1, ARID5B, ZAR1, NUPR1, ATAD1, EHF, MS4A5, BPIFB4, TIGD2, KRTAP9-9, ABCA6, KRTAP10-11, FAM13A, APPBP2, SECISBP2L, NDUFV1, TERB2, ERLN, TMEM14B, ZMAT4, CEP63, CPA2, GLRX2, EMP1,
TYRO3, FAM186A, CITED2, PHC1, DDX3X, TMEM62, PRELID2, TMEM107, PDE1A, VANGL1, GPNMB, SLC2A12, OR4C5, HSPA4L, LCA5, TOPBP1, SMIM17, SAMSN1, WFDC13, SWT1, GLIPR1L1, ZFHX4, MRO, OR10J1, RXFP1,
TRIM39, MDM2, FGF10, DEGS1, EHBP1, FOXG1, KIF14, FBXL4, KLRC2, CMBL, QRSL1, DBF4B, UNC119B, NOX1, RLN1, PERP, EXOC6, AGFG1, MED28, SEMA3A, CRCT1, STEAP1, AMPD2, SMIM31, EFCAB13,
NLGN4Y, CDC14A, KRTAP9-2, SLPI, RPS27L, CAPZA2, RAB14, XPO7, SLC61A1, MAML2, PCDHB7, OR6C76, POLR3F, LEKR1, ATP1A2, ZNF710, C1S, SMIM14, PACRG, BCAS1, MSH2, OR5M3, ADAD1, ARHGAP11A, DHX40,
RMND5B, OR5D18, CXCR6, ADAM28, DLC1, ANKRD49, MRE11, UBN1, SLCO1A2, RB1CC1, MMAB, SLC35A5, WFDC11, SLCO1B3-SLCO1B7, SAMD3, TMEM200A, NAB1, DNAJC16, PLIN1, GNPDA1, ZBTB40, GLT1D1, STXBP3, SMIM8, PECAM1,
UBQLN2, DEFB126, UBE2B, HIPK1, ZGRF1, CDKL3, TKFC, APOA2, CD4, OOSP4B, IGSF8, PPP2R5B, H2AC14, NT5M, OR8A1, ADARB1, CENPN, AKAP6, ZIC1, CASP2, ACKR4, TRNP1, MYLK4, KIFBP, TRIML1,
ARHGAP12, SPATA16, SYT4, MDFIC2, KRTAP9-3, SETD7, ZNF165, PNLDC1, YIPF6, TMEM144, CENPC, NOP14, GRK4, TRPS1, NAE1, HELQ, KCNN4, MRPS18C, PCDHGA3, FKBP3, NUP133, MT1HL1, KRT10, TCF7L2, INPP4A,
FCRLB, OR5B12, TMPRSS15, NUP35, MYH8, TK1, AFMID, CTAGE8, SPINK7, PARD3, AP1M1, CASQ2, FGA, KLF11, KLF7, MPG, CDKN1B, PTCH1, KRTAP5-10, NCAM1, MRGPRX2, USP18, NUBP2, OR5H6, SF3B1,
GOLGA4, PSMA2, COL22A1, OR5B17, SH2D1B, OR13C8, BZW1, AGAP9, H4C7, C1QBP, TYMS, MS4A2, OSGEP, SGPP2, KRT7, FDFT1, SVIP, HELB, P2RY12, DHX38, MOB4, SESN2, EXO1, SPATA21, GAPDHS,
NRK, SRFBP1, LRRN4CL, TNK1, RNF185, OR51L1, KMT2E, KBTBD13, FIRRM, CCL16, OR10X1, CCDC192, NLGN4X, STPG2, ZNF85, NUSAP1, ARL6, PLPPR3, RAPGEFL1, SLC16A11, OR2W1, CEP192, VIM, DNAAF1, DYDC1,
GSTM5, NXPE4, GCNT2, ZC2HC1A, H3Y2, TRIB3, PDHA2, WDR89, SLC7A3, MECR, P2RY10, TRIM55, MCMDC2, CALU, SCUBE2, PLA2G4A, SLC30A10, INPP1, CPE, ABCD3, TREML2, HSP90AA1, TTLL3, USP45, SPANXN4,
PPP1R42, PCDH10, SCN9A, PPP1R15A, AMBP, PPIAP39, P2RY13, TSHZ2, MYL1, CBL, PAX9, BTC, WDPCP, FAM81B, TGDS, MT1B, RTCA, OR3A2, CD19, RCOR3, BDP1, DEPP1, OR2AJ1, MGST1, EYA1,
TRIM16, IL26, CSRP3, SNX31, OVOL2, OTX2, PHAX, RNF128, ANO5, SPATA7, PRMT9, RAB9B, LRRC28, SETDB1, SPACA1, ARTN, NUTM2F, CENPH, LRGUK, MCF2, SPACDR, BASP1, OR8H1, TMPRSS13, LCE1D,
RHPN1, PI4KB, CRTAM, SLC18B1, KAT14, MED31, HOMEZ, SLC43A3, GKN2, FAAH2, JADE2, PIP4P2, GOLT1A, ANO6, ERICH2, KCNJ8, OR2D3, OR8J3, GNAZ, DNTT, CLEC4M, DDX5, BARD1, CYP4B1, ATP6V1G3,
ZNF136, CRYGA, NOTCH2, PALM, GSTA3, OR2A5, ZNRF1, RCBTB1, RAB36, SPINT4, ZNF34, HSPA9, CRNKL1, GUCY2C, MUC19, MRPL32, PLEKHN1, KCNMB3, TNFSF13B, SQOR, IZUMO1, OTOL1, UBE2U, MINAR1, GPR183,
METTL22, CEBPZOS, CDV3, RETREG1, SCN2A, SMARCC1, TMC3, ITGA6, B3GALT2, INSYN2B, SNX13, UBA5, SLC8A1, POLG2, DYNC2LI1, NPIPB8, ZNF331, TMEM272, THEMIS, RBM47, TMPRSS11B, PDCD6IP, HMHB1, ASCL3, GALR1,
FBXO22, MACIR, ANKRD37, TMEM212, GAPT, RNF148, VGLL1, LCE5A, STK35, FAM167A, IDO2, WWOX, TAAR2, KRT33B, TCN1, OR4C6, ZNF892, PATE4, ITFG1, TRAPPC12, PF4V1, FUZ, ZNF513, MELK, ELP3,
OTOP3, THSD4, TIRAP, SOX4, CNGA4, FHIP1B, MAPK7, RNASE11, NXPE2, TOMM20L, B3GALNT2, FAM3B, SCYGR8, LPO, PRR23D2, LELP1, IFT56, CDH26, ATP6V0B, RTRAF, GALNTL6, MAPK6, TUSC3, TEK, CTBS,
MAGEB5, OR8B4, ANTXR1, GDAP2, WDR3, RASA2, GPHB5, OR5H1, OMA1, DUSP5, LDB2, DYNLT3, FGF13, DYRK2, SCN8A, NECTIN3, SLC5A7, BLNK, CPB2, OR5K2, STPG4, GPR21, PNLIPRP2, EXT1, FKBP7,
RNF19A, SUMF1, COX18, PCDHA6, CCL13, DEFB116, SS18L2, TAS2R8, LPL, AQP9, ZNF479, TMEM176B, CAMK2B, DAAM2, SLC25A40, TNFSF15, RPAIN, IPO13, RAB27B, LLPH, STAG2, SLC35G3, TAF11L11, CYP2D7, CDH18,
OR14C36, KRTAP19-6, ZBTB35, SLC7A8, TMX1, RGPD5, COL4A2, VN1R4, CSNK2B, NUDC, TMED2, CERCAM, IGSF11, ZDHHC5, CILK1, TEX55, ABCC9, MBTPS1, PPT2, CCDC14, LOXL2, SNX10, RRAGB, TATDN3, CXCR1,
LIPI, MRGPRX1, CRLS1, NSG1, TTC33, CREBZF, TRAF1, PDE6H, GOLGA7B, NOS1AP, RPLP1, ATP13A1, MLANA, MECP2, MICAL1, KLRF1, IDI2, RBM12B, CPSF6, KRTAP27-1, SAA2, AMTN, CPM, LRRC63, AWAT2,
CNTN5, MTR, OR4C12, TCP11L2, ZNF366, SLC9A9, PYROXD1, LAMB3, FBXO40, OR5P2, DPH5, SMC4, ACOT6, CALHM6, CASP5, MAPKAP1, LYG1, ZNF613, TAS2R4, CDC7, BLTP1, DCLRE1B, PCDHB12, FXYD6-FXYD2, LCA5L,
KBTBD11, SOAT1, PROC, SLC7A9, WDR75, ANKRD45, MSANTD3, TSC22D2, SPAG11B, PPP1R9A, PMPCB, ASDURF, STRC, EVC2, PMCH, KBTBD12, FPR2, CCNP, GSTA1, DNAH17, CGGBP1, FAM114A1, CYLC2, SHLD2, OR2AP1,
LY96, DDX55, STK31, OR10A5, GPR31, STING1, MPEG1, OIT3, OR7D4, CLEC1A, MTFR1, ZNF396, PCDHGB3, FBXW10, PRR19, WIPF2, SELENOP, IPMK, ANKRD18A, MRPS30, MTOR, ABCA1, TMEM63C, ADO, CORO7-PAM16,
STARD6, SNRNP48, IDH1, ZNF25, UGT2B11, DDX53, TMEM183A, AMY1B, MBD3L2B, OR4A16, VLDLR, GAGE12B, CREB3L4, TMEM141, SPTLC3, OSTF1, NMRK1, CCKAR, PTPRC, AGR3, DDX39B, AVEN, EQTN, CHURC1-FNTB, TECPR1,
MST1R, MPP2, ZCCHC13, YPEL5, LYZ, PDE6G, PLAAT1, CTSK, SEC23A, PARK7, H2BC15, PCSK2, CCDC198, DENND4A, FLNB, SPAG6, LIN52, ZBBX, SRD5A1, NSUN2, TRRAP, KLHL29, TCHP, SEMA6A, KRTAP20-3,
ZNF485, CD1C, MEF2A, OR4Q2, KRTAP4-6, SYT9, ARMCX1, PLK1, NUDT4, ARHGAP29, P2RY14, RNF182, ENO4, HTR3C, ATP8A1, PLEKHG7, SSU72L3, CD47, TRO, AMBRA1, SSTR1, CTRC, CRYGS, MTUS1, LMOD3,
TRIM77, ZNF546, RAD54B, KIR2DS4, FOXB1, LDLRAD3, ZNF138, SNTN, TOP2A, MID2, IFITM3, CXCL11, ZNF644, OR11H1, OR11H12, TIMM50, EVC, TMPRSS11F, FCRL5, APEX1, ZNF334, SSMEM1, DGCR6L, COL3A1, ARNT2,
TXNDC12, COA3, ENPP4, ANKUB1, ZBED6, ZC3H11A, BDH1, MCTP2, ACSM4, TCEAL9, PPP3CB, HSFX1, HTR1A, HEATR5B, CHMP2B, PARP11, GCA, KMT5C, OXSM, CAV1, KRTAP21-2, GABBR1, P2RX3, GLRA1, IFT54,
GJB5, KGD4, SPDL1, RASGRP1, FAM47B, TMEM167A, CLU, PDGFD, CCDC159, KLHL8, NBPF1, ANGPTL3, KRTAP4-5, MASTL, PPRC1, DUS2, PLEKHA3, CYP4Z1, PCDHB4, TCEAL2, POLD1, AGPS, CCDC186, MACC1, XKR9,
PIGF, PNLIP, HRCT1, GTF3C1, ZFX, KATNIP, OR2M2, PPIAL4E, CTAGE15, FRG2B, COLEC11, FRG2, SCGB1D2, HERPUD2, H2AL3, PPFIBP1, JCAD, PHF13, TMPO, MAGEA2B, ADH6, EIF4A2, ATRX, ELMOD2, CCL19,
CHRNA1, NISCH, HPGDS, PCDHB16, SLC18A1, RNASEH2B, MTMR2, ASB11, DNAJC28, FBXO28, CA5B, PSMD7, DZIP3, NDUFAB1, CIP2A, PPDPFL, RPS15A, PI3, CDRT4, WDR41, MSRB2, SYNPR, ESS2, TEDC2, ZFP30,
BMERB1, OVGP1, EIF2S3B, ERICH3, RWDD2A, PDHX, ALDH6A1, B3GNT2, BMPR1A, OSMR, EXTL3, ATOSA, GMPS, BORA, XCL1, HGS, MZT1, ZNF200, RNF20, TIA1, PGAP4, ELP2, F13B, NTS, RAVER2,
FAM209A, OR5AU1, TRIM43, LCE1B, NSUN3, DNAJC25, DNAJC25-GNG10, CASP7, ZNG1F, TAS2R46, FAM161A, CD1E, SINHCAF, ACADM, COPG1, SAV1, HOXA6, SLC17A3, ENO3, LIN7C, DFFB, COQ3, COQ10B, MAP9, SNAP47,
FBXL22, OR2T12, FIG4, DRC2, SLC35G6, ARHGEF38, CCDC179, EFCAB5, SIGLEC9, ARHGAP18, TEX19, XDH, PCSK9, ABCB4, TEX12, NRM, ZNF791, IMPG2, TUBGCP4, PRKD1, ARHGAP11B, CAPZA3, PLCZ1, PCDH15, DIDO1,
SSX3, TUBB8, OR2B2, MS4A6E, PCDHA11, ESF1, BFSP2, OR4K1, GTF2H4, APOL3, PCDHA7, UTS2, M6PR, OTUD6A, PELI3, MYC, DCAF8, MAP3K4, PTPN2, SNTG1, AGAP6, RAB40AL, SPANXB1, RXFP2, CTSA,
R3HCC1L, ITFG2, RPS20, ARHGEF26, MT2A, TMCO2, PLPP2, USP53, RUNDC3B, SMIM30, KLHL9, TNPO1, ARL2, BPY2B, SMDT1, BPY2, PARP16, GNL3, DEPTOR, APOBEC1, OAT, TRAK2, RAC2, UTRN, HSPB3,
TAB2, DNA2, CGNL1, STON1-GTF2A1L, SEMG2, DCK, PRH2, ZNF24, NUDCD3, HIF1A, VPS41, NCSTN, HTATSF1, H2BC21, FBXO15, CPQ, SPAG5, TBC1D22A, DLX6, OR5L1, ALDH1A1, NEIL2, LCE1C, TMEM236, CHML,
GBP7, ZMYND15, WDR26, DNASE1L3, FSBP, KRT39, EMC1, IP6K2, FRAT1, GGPS1, IFT172, SULT1B1, EEIG2, SPANXN2, CEP55, ZNF234, CPNE2, TBC1D13, RPS3A, NT5C3A, ASIC2, YAP1, ABCE1, KIFC1, DPT,
TOM1L1, FASLG, CAV2, ZNF562, KCTD13, NIPAL3, KIAA1549L, ATP2C2, KIR3DL3, GHR, DDX54, TMEM71, ZNF19, SENP6, SMAD4, TOM1, KLHL6, GIGYF2, OR9G9, TNN, POPDC2, TYRP1, ZNF614, PM20D2, TAAR1,
MYOZ1, GID8, CIITA, CS, TMEM117, TNKS2, SMIM10L2B, UTP14C, CEP295NL, DEFB109B, HLA-DRB1, TRPC1, IL22, IL17RD, NEK1, ARMC8, SPRYD3, SLC38A6, CHD8, NUP50, OR11H4, TRMT5, DIPK2A, LSM5, AVL9,
RESF1, OAS1, KCNK2, LARS1, AREG, DOK2, RCAN1, ELOA, GPA33, SPMIP2, ADAP2, TEFM, BRINP2, SLC6A13, ADH1B, PEX19, ATXN7L1, CARMIL1, CHPT1, KCNS3, SMC6, OR5H14, DCAF8L2, ARFGAP2, CCDC91,
HLA-DQA2, NPBWR1, CPLX4, GINS2, SOCS5, ALKBH8, DDC, CIBAR1, CXCL9, SCAF1, NOP16, QDPR, OR2B6, DYNLRB2, DUSP19, LRIT3, OR5T2, BMP2, LRRC2, EXOSC1, ZDHHC16, RBL1, NLRP2, NLRP14, ZNF214,
CD38, FBXL15, TDRD1, PABPC5, PRKAR1A, SEC16B, RIMS1, JPH2, ZNF551, OR1A2, RCAN3, ADAM10, PDYN, MLC1, EPC1, OR4C3, TECRL, LAMP5, SLC35A1, TIPARP, LYG2, TMEM218, OR2AK2, SMIM10, SUMF2,
SPACA3, TRIM15, TLE2, DISC1, MICU3, AACS, HYI, AASDH, ZNF407, MDFI, TPBG, CD96, CD52, TCTN2, RPS6KA6, ZNF43, KPRP, CCPG1, PIERCE2, FAM117B, OR10T2, JAML, LRRN3, TRPM3, ZWILCH,
LRCH1, OR2T35, TPGS1, CXCR5, ARRB2, SP8, CA7, CYLC1, OR6P1, NOL6, FZD1, PM20D1, OR4F6, COL24A1, ABHD5, UBE2W, DIPK1B, PKIA, MPLKIP, GUF1, CEP350, SPSB4, PAK4, OR10G7, DHRS9,
STRIP1, CELF2, NTPCR, RNF183, DDRGK1, OR9A4, TGM3, FAM170B, OR2A42, CHUK, SLC22A12, FBXO27, ZBED8, PCDHB5, RBM17, RNF32, TES, ITPRID1, BDNF, CELA2A, PRORP, TTC29, HMGCS2, PREX2, TACR1,
MYH4, PALS2, LY6S, TMEM209, RBPJ, OR6C2, CLDN20, ATRIP, OR6C68, IFRD1, PRKACB, ETNK1, PLPPR2, SEMA6D, ARHGAP4, CENPQ, MMUT, CCDC141, PIK3R4, SEPTIN14, NUP205, OR2M5, OR52B2, NRF1, OR52N4

Gene list: FOXP2
forkhead box P2. This gene encodes a member of the forkhead/winged-helix (FOX) family of transcription factors. It is expressed in fetal and adult brain as well as in several other organs such as the lung and gut. The protein product contains a FOX DNA-binding domain and a large polyglutamine tract and is an evolutionarily conserved transcription factor, which may bind directly to approximately 300 to 400 gene promoters in the human genome to regulate the expression of a variety of genes. This gene is required for proper development of speech and language regions of the brain during embryogenesis, and may be involved in a variety of biological pathways and cascades that may ultimately influence language development. Mutations in this gene cause speech-language disorder 1 (SPCH1), also known as autosomal dominant speech and language disorder with orofacial dyspraxia. Multiple alternative transcripts encoding different isoforms have been identified in this gene.[provided by RefSeq, Feb 2010] (NCBI Entrez Gene Database, 93986)
Link: https://ncbi.nlm.nih.gov/gene/93986
